# negative regulation of antigen processing and presentation of peptide or polysaccharide antigen via MHC class II

Organism: Bos taurus
Source: Gene Ontology annotations
Aspect: biological process
Evidence codes: IEA electronic annotation

Any process that stops, prevents, or reduces the frequency, rate, or extent of antigen processing and presentation of antigen (peptide or polysaccharide) via MHC class II.

Genes annotated directly (1):
- THBS1 (thrombospondin 1): involved in, IEA

Further genes annotated to more specific terms (1):
BOLA-DOA

Identifier: GO:0002581
Synonyms: down regulation of antigen processing and presentation of peptide or polysaccharide antigen via MHC class II; down-regulation of antigen processing and presentation of peptide or polysaccharide antigen via MHC class II; downregulation of antigen processing and presentation of peptide or polysaccharide antigen via MHC class II; negative regulation of peptide or polysaccharide antigen processing and presentation via MHC class II
Parent terms: is a negative regulation of antigen processing and presentation; is a regulation of antigen processing and presentation of peptide or polysaccharide antigen via MHC class II
Regulates: negatively regulates antigen processing and presentation of peptide or polysaccharide antigen via MHC class II
Child terms with annotated genes: negative regulation of antigen processing and presentation of peptide antigen via MHC class II (1)
